# prostaglandin-I synthase activity

Organism: Danio rerio
Source: Gene Ontology annotations
Aspect: molecular function
Evidence codes: IBA biological aspect of ancestor; IDA direct assay; IEA electronic annotation

Catalysis of the reaction: prostaglandin H(2) = prostaglandin I(2).

Genes annotated directly (1):
- ptgis (prostaglandin I2 (prostacyclin) synthase): enables, IDA PMID:18032380; IEA; IBA

Identifier: GO:0008116
Parent terms: is a intramolecular oxidoreductase activity
